RPL23A (Saccharomyces cerevisiae): relations recorded in curated interaction databases

RPL23A interacts with BMS1 (IntAct) [PMID 16429126]; CCT3 (BioGRID) [PMID 18511909]; CCT6 (BioGRID) [PMID 18511909]; COX20 (BioGRID) [PMID 27550809]; DSN1 (BioGRID) [PMID 21107429]; HAS1 (IntAct) [PMID 16429126]; IMD4 (IntAct/BioGRID) [PMID 11805837, 16429126]; KRR1 (BioGRID) [PMID 15094838]; LSG1 (IntAct) [PMID 16429126]; LSM1 (BioGRID) [PMID 23222640]; MDN1 (IntAct) [PMID 16429126]; MRT4 (IntAct) [PMID 16429126]; NAB2 (BioGRID) [PMID 19840948]; NIP7 (IntAct/BioGRID) [PMID 16429126]; NMD3 (IntAct/BioGRID) [PMID 16429126, 27913624]; NOC4 (BioGRID) [PMID 29361028]; NOP2 (IntAct) [PMID 16429126]; NSA2 (IntAct) [PMID 16429126]; ORC1 (BioGRID) [PMID 20595233]; PWP1 (IntAct) [PMID 16429126]; RPF1 (IntAct) [PMID 16429126]; RPF2 (IntAct/BioGRID) [PMID 16429126, 21926967, 23788678]; RPL10 (IntAct) [PMID 16429126]; RPL13A (IntAct) [PMID 16429126]; RPL18A (IntAct) [PMID 16429126].
RPL23A interacts with RPL27A (IntAct) [PMID 16429126]; RPL28 (IntAct) [PMID 16429126]; RPL3 (IntAct) [PMID 16429126]; RPL30 (IntAct) [PMID 16429126]; RPL35A (IntAct) [PMID 16429126]; RPL38 (IntAct) [PMID 16429126]; RPL5 (IntAct/BioGRID) [PMID 16429126]; RPL7A (IntAct) [PMID 16429126]; RPN1 (IntAct/BioGRID) [PMID 16429126, 18757749]; RPS3 (IntAct) [PMID 16429126]; RPS5 (IntAct/BioGRID) [PMID 16429126]; RRP1 (IntAct) [PMID 16429126]; RRP12 (IntAct) [PMID 16429126]; SLF1 (BioGRID) [PMID 22271760]; SSA1 (IntAct) [PMID 16429126]; SSA2 (IntAct) [PMID 16429126]; TOM1 (BioGRID) [PMID 27552055]; TOP1 (IntAct) [PMID 16429126]; TYW1 (IntAct) [PMID 16429126]; URB1 (IntAct) [PMID 16429126]; URB2 (IntAct) [PMID 16429126]; UTP20 (IntAct) [PMID 16429126].
RPL23A is in a complex with RPL10 (IntAct) [PMID 14681455]; RPL28 (IntAct) [PMID 14681455]; RPL29 (IntAct) [PMID 14681455]; RPL3 (IntAct) [PMID 14681455]; RPL30 (IntAct) [PMID 14681455]; RPL32 (IntAct) [PMID 14681455]; RPL38 (IntAct) [PMID 14681455]; RPL39 (IntAct) [PMID 14681455]; RPL5 (IntAct) [PMID 14681455].